Organism: Rattus norvegicus
Source: Gene Ontology annotations
Aspect: molecular function
Evidence codes: IBA biological aspect of ancestor; IEA electronic annotation; ISO sequence orthology

Genes annotated directly (5):
- Cat (catalase): enables, IEA; ISO
- ENSRNOG00000069013: enables, IBA
- Sesn2 (sestrin 2): enables, IBA
- Pxdn (peroxidasin): enables, IEA; ISO
- Park7 (Parkinsonism associated deglycase): enables, IBA; ISO

Further genes annotated to more specific terms (47):
Alox5ap, Clic2, Cp, Cygb, Duox2, Epx, Gpx1, Gpx2, Gpx3, Gpx4, Gpx5, Gpx6, Gpx7, Gpx8, Gsta1, Gsta2, Gsta5, Gstk1, Gstm2, Gstm7, Gstp1, Gstt1, Gstt2, Gstt3, Hba-a1,
Hba-a2, Hbb-b1, Lpo, Ltc4s, Mb, Mgst1, Mgst2, Mgst3, Mgst3l1, Mpo, Prdx1, Prdx1l1, Prdx2, Prdx3, Prdx4, Prdx5, Prdx6, Ptges, Ptgs1, Ptgs2, Tpo, Txnrd1

GO term: oxidoreductase activity, acting on peroxide as acceptor
Catalysis of an oxidation-reduction (redox) reaction in which the peroxide group acts as a hydrogen or electron acceptor.
Identifier: GO:0016684
Parent terms: is a oxidoreductase activity
Child terms with annotated genes: peroxidase activity (51)
